# syntaxin-3 binding

Organism: Mus musculus
Source: Gene Ontology annotations
Aspect: molecular function
Evidence codes: IBA biological aspect of ancestor; IPI physical interaction; ISO sequence orthology

Binding to a syntaxin-3 SNAP receptor.

Genes annotated directly (3):
- Syt1 (synaptotagmin I): enables, ISO
- Syt4 (synaptotagmin IV): enables, ISO
- Stxbp2 (syntaxin binding protein 2): enables, IPI with Stx3 (has input Stx3) PMID:10469351; IPI with Stx3 (has input Stx3) PMID:18505797; IBA; ISO

Identifier: GO:0030348
Parent terms: is a syntaxin binding
